Curated gene-disease associations, DisGeNET
Organism: Homo sapiens

EHLERS-DANLOS SYNDROME, ARTHROCHALASIA TYPE: COL1A2, COL1A1
EHLERS-DANLOS SYNDROME, ARTHROCHALASIA TYPE, 1: COL1A1, COL1A2
EHLERS-DANLOS SYNDROME, CLASSIC TYPE, 1: COL5A1, COL1A1, COL5A2
EHLERS-DANLOS SYNDROME, CLASSIC TYPE, 2: COL5A2
EHLERS-DANLOS SYNDROME, CLASSIC-LIKE, 2: AEBP1
EHLERS-DANLOS SYNDROME, DERMATOSPARAXIS TYPE: ADAMTS2
EHLERS-DANLOS SYNDROME, KYPHOSCOLIOTIC TYPE, 2: FKBP14
EHLERS-DANLOS SYNDROME, MUSCULOCONTRACTURAL TYPE 1: CHST14, DSE
EHLERS-DANLOS SYNDROME, MUSCULOCONTRACTURAL TYPE, 2: DSE
EHLERS-DANLOS SYNDROME, PERIODONTAL TYPE, 1: C1R
EHLERS-DANLOS SYNDROME, PERIODONTAL TYPE, 2: C1S
EHLERS-DANLOS SYNDROME, PROGEROID FORM: B4GALT7
EHLERS-DANLOS SYNDROME, SPONDYLODYSPLASTIC TYPE, 1: B4GALT7, B3GALT6
EHLERS-DANLOS SYNDROME, SPONDYLODYSPLASTIC TYPE, 2: B3GALT6
ELLIPTOCYTOSIS 2 (disorder): SPTA1
ELLIPTOCYTOSIS 3: SPTB
EMERY-DREIFUSS MUSCULAR DYSTROPHY 5, AUTOSOMAL DOMINANT: SYNE2
EMERY-DREIFUSS MUSCULAR DYSTROPHY 7, AUTOSOMAL DOMINANT: TMEM43
ENCEPHALITIS/ENCEPHALOPATHY, MILD, WITH REVERSIBLE MYELIN VACUOLIZATION: MYRF
ENCEPHALOPATHY DUE TO DEFECTIVE MITOCHONDRIAL AND PEROXISOMAL FISSION 2: MFF
ENCEPHALOPATHY, ACUTE, INFECTION-INDUCED (HERPES-SPECIFIC), SUSCEPTIBILITY TO, 1: UNC93B1
ENCEPHALOPATHY, ACUTE, INFECTION-INDUCED (HERPES-SPECIFIC), SUSCEPTIBILITY TO, 5: TRAF3
ENCEPHALOPATHY, ACUTE, INFECTION-INDUCED (HERPES-SPECIFIC), SUSCEPTIBILITY TO, 6: TICAM1
ENCEPHALOPATHY, ACUTE, INFECTION-INDUCED (HERPES-SPECIFIC), SUSCEPTIBILITY TO, 7: IRF3
ENCEPHALOPATHY, ACUTE, INFECTION-INDUCED (HERPES-SPECIFIC), SUSCEPTIBILITY TO, 8: TBK1
ENCEPHALOPATHY, ACUTE, INFECTION-INDUCED, SUSCEPTIBILITY TO, 3: RANBP2
ENCEPHALOPATHY, ACUTE, INFECTION-INDUCED, SUSCEPTIBILITY TO, 4: CPT2
ENCEPHALOPATHY, LETHAL, DUE TO DEFECTIVE MITOCHONDRIAL AND PEROXISOMAL FISSION: DNM1L, DYM
ENCEPHALOPATHY, NEONATAL SEVERE, DUE TO MECP2 MUTATIONS: MECP2
ENCEPHALOPATHY, NEONATAL SEVERE, WITH LACTIC ACIDOSIS AND BRAIN ABNORMALITIES: LIPT2
ENCEPHALOPATHY, PROGRESSIVE, EARLY-ONSET, WITH BRAIN ATROPHY AND SPASTICITY: TRAPPC12
ENCEPHALOPATHY, PROGRESSIVE, EARLY-ONSET, WITH BRAIN ATROPHY AND THIN CORPUS CALLOSUM: TBCD
ENCEPHALOPATHY, PROGRESSIVE, EARLY-ONSET, WITH BRAIN EDEMA AND/OR LEUKOENCEPHALOPATHY: NAXE
ENCEPHALOPATHY, PROGRESSIVE, WITH AMYOTROPHY AND OPTIC ATROPHY: TBCE
ENCEPHALOPATHY, PROGRESSIVE, WITH OR WITHOUT LIPODYSTROPHY: BSCL2
ENDPLATE ACETYLCHOLINESTERASE DEFICIENCY (disorder): COLQ
EPIDERMODYSPLASIA VERRUCIFORMIS, SUSCEPTIBILITY TO, 1: TMC6, TMC8
EPIDERMODYSPLASIA VERRUCIFORMIS, SUSCEPTIBILITY TO, 2: TMC8
EPIDERMODYSPLASIA VERRUCIFORMIS, SUSCEPTIBILITY TO, 3: CIB1
EPIDERMODYSPLASIA VERRUCIFORMIS, SUSCEPTIBILITY TO, 4: RHOH
